# Synaptic_vesicle_trafficking

Organism: Homo sapiens
Source: Harmonizome dataset PANTHER Pathways
Set type: pathway
Association: protein-pathway associations from curated pathways
Measurement: association by literature curation

The directed movement of substances in synaptic membrane-bounded vesicles within the neuron along the cytoskeleton either toward or away from the neuronal cell body. (Gene Ontology, GO_0048489)

Genes (20):
- STX2 (syntaxin 2)
- SYT12 (synaptotagmin 12)
- STX1B (syntaxin 1B)
- UNC13D (unc-13 homolog D)
- SYT5 (synaptotagmin 5)
- SYT1 (synaptotagmin 1)
- SYT3 (synaptotagmin 3)
- SYT6 (synaptotagmin 6)
- RAB3A (RAB3A, member RAS oncogene family)
- SYT7 (synaptotagmin 7)
- SYT2 (synaptotagmin 2)
- VAMP1 (vesicle associated membrane protein 1)
- RIMS1 (regulating synaptic membrane exocytosis 1)
- SNAP25 (synaptosome associated protein 25)
- UNC13B (unc-13 homolog B)
- SYT11 (synaptotagmin 11)
- STXBP1 (syntaxin binding protein 1)
- UNC13C (unc-13 homolog C)
- STX1A (syntaxin 1A)
- NSF (N-ethylmaleimide sensitive factor, vesicle fusing ATPase)
